Severe congenital myelofibrosis-pancytopenia-intellectual disability-neurologic and ophthalmic abnormalities syndrome
Homo sapiens, Orphanet rare diseases and associated genes

Identifier: ORPHA:675775
Parent terms: is a Multiple congenital anomalies/dysmorphic syndrome-intellectual disability; is a Metabolic neurotransmission anomaly with epilepsy; is a Genetic multiple congenital anomalies/dysmorphic syndrome-intellectual disability; is a Myeloproliferative neoplasm; is a Pediatric myeloid cancer

Associated genes (1):
- RBSN (rabenosyn, RAB effector): disease-causing germline mutation(s), PMID:29784638
